Organism: Caenorhabditis elegans
Source: WormCat

Genes (31):
- pho-6 (Lysosomal acid phosphatase)
- acp-1 (Putative acid phosphatase 1)
- pho-7 (Lysosomal acid phosphatase)
- pho-11 (Putative acid phosphatase 11)
- H25K10.1 (Purple acid phosphatase)
- papl-1 (Purple acid phosphatase)
- F02E9.7 (Tartrate-resistant acid phosphatase type 5)
- pho-14 (Histidine acid phosphatase)
- acp-5 (ACid Phosphatase family)
- pho-12 (Lysosomal acid phosphatase)
- acp-2 (ACid Phosphatase family)
- pho-13 (intestinal acid PHOsphatase)
- Y105C5B.3 (Purple acid phosphatase)
- F21A3.11 (Purple acid phosphatase)
- acp-6 (Histidine phosphatase family protein)
- ZK792.1 (Acid phosphatase-like protein 2)
- pho-5 (Putative acid phosphatase 5)
- acp-3 (ACid Phosphatase family)
- pho-9 (intestinal acid PHOsphatase)
- ZK809.9 (2-phosphoxylose phosphatase 1)
- acp-7 (ACid Phosphatase family)
- C27A2.12 (Histidine acid phosphatase)
- C08B6.14 (Purple acid phosphatase)
- F26C11.1 (Putative acid phosphatase F26C11.1)
- pho-8 (intestinal acid PHOsphatase)
- Y105C5B.15 (Purple acid phosphatase)
- pho-4 (intestinal acid PHOsphatase)
- Y94H6A.7 (Low molecular weight phosphotyrosine protein phosphatase)
- pho-1 (Intestinal acid phosphatase)
- acp-4 (ACid Phosphatase family)
- pho-10 (Putative acid phosphatase 10)

Category: Lysosome: acid phosphatase
